# GTP cyclohydrolase I activity

Organism: Escherichia coli K-12
Source: Gene Ontology annotations
Aspect: molecular function
Evidence codes: IBA biological aspect of ancestor; IDA direct assay; IEA electronic annotation

Catalysis of the reaction: GTP + H2O = 7,8-dihydroneopterin 3'-triphosphate + formate + H+.

Genes annotated directly (1):
- folE (GTP cyclohydrolase 1): enables, IDA PMID:8618856; IEA; IBA

Identifier: GO:0003934
Parent terms: is a GTP cyclohydrolase activity
